GO term: positive regulation of receptor signaling pathway via STAT
Species: Xenopus tropicalis
Database: Gene Ontology annotations
Description: Any process that activates or increases the frequency, rate or extent of receptor signaling pathway via STAT.
Identifier: GO:1904894
Synonyms: positive regulation of kinase activated-STAT cascade; positive regulation of kinase-STAT cascade; positive regulation of STAT signalling pathway; up regulation of kinase activated-STAT cascade; up regulation of kinase-STAT cascade; up regulation of STAT cascade
Parent terms: is a positive regulation of signal transduction; is a regulation of receptor signaling pathway via STAT
Regulates: positively regulates cell surface receptor signaling pathway via STAT
Child terms with annotated genes: positive regulation of receptor signaling pathway via JAK-STAT (9)
Aspect: biological process
Evidence codes: ISS sequence or structural similarity

Genes annotated directly (1):
- nlk.2 (nemo-like kinase, gene 2): acts upstream of or within, ISS

Further genes annotated to more specific terms (9):
gh2, il10, il7r, kit, lep, LOC100497196, LOC100498019, prl, prl.2
